Organism: Saccharomyces cerevisiae S288C
Source: Gene Ontology annotations
Aspect: molecular function
Evidence codes: IBA biological aspect of ancestor; IDA direct assay; IEA electronic annotation; RCA reviewed computational analysis

Genes annotated directly (1):
- ERG10: enables, IDA (part of ergosterol biosynthetic process; has input acetyl-CoA(4-); has output acetoacetyl-CoA(4-)) PMID:5571829; IDA PMID:7989303; IEA; IBA; 4 more

GO term: acetyl-CoA C-acetyltransferase activity
Catalysis of the reaction: 2 acetyl-CoA = CoA + acetoacetyl-CoA.
Identifier: GO:0003985
Parent terms: is a acetyl-CoA C-acyltransferase activity; is a C-acetyltransferase activity
